Organism: Drosophila melanogaster
Source: FlyBase phenotype annotations (phenotypic class, or the anatomical structure affected)

Genes whose perturbation gives this phenotype (6):
- B-H1 (BarH1): B-H1<hs.PK> PMID:7901124
- mir-bft (bereft): mir-bft<24> PMID:12019237
- Poxn (Pox neuro): Poxn<70> (third instar larval stage) PMID:11277402; Poxn<70> (second instar larval stage) PMID:11277402
- Brd (Bearded): Brd<1>
- lz (lozenge): lz<3> PMID:10707973; lz<216> PMID:12555270; lz<3> PMID:3129325
- tup (tailup): tup<2> (ectopic, somatic clone) PMID:17409113

Further genes annotated to more specific terms (26):
- Abd-B (Abdominal B)
- Abd-B::Dfd
- amos (absent MD neurons and olfactory sensilla)
- br (broad)
- ct (cut)
- CtBP (C-terminal Binding Protein)
- ex (expanded)
- Fkbp14 (FK506-binding protein 14)
- Kap3 (Kinesin associated protein 3)
- Klp64D (Kinesin-like protein at 64D)
- Klp68D (Kinesin-like protein at 68D)
- l(1)2Ae (lethal (1) 2Ae)
- lush (lush)
- meru (meru)
- N (Notch)
- Nrg (Neuroglian)
- Or67d (Odorant receptor 67d)
- Osi23 (Osiris 23)
- rn (rotund)
- rumi (rumi)
- sbb (scribbler)
- sca (scabrous)
- shi (shibire)
- tsh (teashirt)
- Ubx (Ultrabithorax)
- vvl (ventral veins lacking)

Phenotype: trichoid sensillum
A sensillum of which the external part is a seta.
Identifier: FBbt:00005184
Synonyms: sensillum trichodeum
Parent terms: is a eo-type sensillum
Child terms with annotated genes: abdominal dorsal trichoid sensillum dh1 (1); abdominal lateral trichoid sensillum lh1 (1); abdominal lateral trichoid sensillum lh2 (1); spiracular hair (3); maxillary palp bristle (3); postgenal trichoid sensillum (1); trichoid sensillum of antennal segment 3 (12); prothoracic coxal trichoid sensillum (1); notal microchaeta (4); mesothoracic coxal trichoid sensillum (1); capitellum trichoid sensillum (1); metathoracic coxal trichoid sensillum (2)
